Organism: Homo sapiens
Source: Probes & Drugs

Targets (9):
- DRD3 (dopamine receptor D3): biochemical pActivity 4.55
- GHSR (growth hormone secretagogue receptor): biochemical pActivity 5.41
- GNRHR (gonadotropin releasing hormone receptor): agonist; drug target
- MC3R (melanocortin 3 receptor): biochemical pActivity 5.56
- MC4R (melanocortin 4 receptor): biochemical pActivity 5.76
- MLNR (motilin receptor): biochemical pActivity 5.21
- NR1I2 (nuclear receptor subfamily 1 group I member 2): biochemical pActivity 5.04
- OPRK1 (opioid receptor kappa 1): biochemical pActivity 4.72
- PDE4D (phosphodiesterase 4D): biochemical pActivity 4.58

Compound: nafarelin
